Organism: Candidozyma auris
Source: Gene Ontology annotations
Aspect: cellular component
Evidence codes: IEA electronic annotation

Genes annotated directly: located in, IEA (11):
B9J08_001868 B9J08_001040 B9J08_004258 B9J08_003034 B9J08_003381 B9J08_004970 B9J08_000133 B9J08_001009 B9J08_001141 B9J08_001435 B9J08_003424

Further genes annotated to more specific terms (19):
B9J08_004086, CJI97_000452, CJI97_005285, B9J08_000074, CJI97_002773, CJI97_000135, CJI97_000623, CJI97_000802, B9J08_002472, B9J08_003969, B9J08_005202, B9J08_000130, B9J08_002720, B9J08_003398, CJI97_002797, B9J08_001348, CJI97_004054, B9J08_002403, B9J08_003757

GO term: kinetochore
A multisubunit complex that is located at the centromeric region of DNA and provides an attachment point for the spindle microtubules.
Identifier: GO:0000776
Synonyms: condensed chromosome kinetochore; condensed nuclear chromosome kinetochore
Parent terms: is a intracellular membraneless organelle; is a supramolecular complex; part of condensed chromosome, centromeric region
Child terms with annotated genes: inner kinetochore (5); outer kinetochore (18)
